Transcription factor: JUND (JunD proto-oncogene, AP-1 transcription factor subunit)
Species: Homo sapiens
Database: ChEA3 tissue library, all tissues
Content: genes co-expressed with the factor in samples of this tissue

Co-expressed genes (300):
FOSB, PER1, CSRNP1, JUN, KLF2, FBRS, H1-10, SF1, JUNB, NOP53, REXO1, UBALD2, CIC, EEIG1, ZFP36, LENG8, TMEM259, MEF2D, KLF6, PHF1, CLASRP, TLE5, TMC8, ARHGEF1, TAMALIN,
SPOCK2, LRCH4, TNFAIP3, RASGRP2, FBRSL1, ARHGAP4, CSNK1G2, DUSP8, GRK2, MAPK8IP3, EML3, CBX4, PGGHG, ZNF865, CRTC2, PPP1R15A, FAM53B, NLRP1, PACS1, TSPYL2, NR4A1, SUN2, USF2, ARHGAP45, RALGDS,
MYADM, CORO7, CARMIL2, ANAPC2, ABHD17A, MLLT6, BTG2, NPEPL1, KLF13, KDM6B, CCDC88C, MXD4, IRS2, DGKZ, KDM2A, ARRDC2, ATG2A, AKAP17A, RNF44, SKI, ATP6V0C, TRABD, ZNF316, CYTH1, SF3A2,
CH507-42P11.8, BTG1, RGCC, TNK2, PRR12, KMT2B, TMC6, TGFB1, SNRNP70, ARID5A, ITPKB, BTBD2, CD6, SGSM2, MIDN, ATP2A3, GAK, PPP1R12C, MAN2C1, FMNL1, MYO15B, RHOB, IER2, SETD1B, PKD1P1,
KLF16, FAM193B, TYK2, TUBGCP6, RP11-958N24.1, SBF1, CTDNEP1, RAB11B, ZBTB7A, PIK3IP1, ENGASE, EVL, PBXIP1, PIM3, CCDC88B, MAPKAPK2, ERF, MAP2K7, NLRC5, XAB2, CHD3, MGRN1, VPS37B, DNM2, ZMIZ2,
ACAP1, CAPN15, PTGER4, PPP6R1, ARHGEF18, GRK6, TNRC18, DENND1C, ZNF628, SETD1A, PARVG, CREBBP, RPL28, KLF4, DENND4B, CDKN1B, CHCHD10, RERE, WDTC1, RASAL3, HECA, VAMP2, RELT, CD37, HDAC7,
TECPR1, FOSL2, RIN3, ULK1, NFKBIZ, PITPNM2, CLCN7, MCL1, CRTC3, DGKD, SRRM2, ZFPM1, RBM38, KCNAB2, ANKRD13D, RASA3, DPP7, TEPSIN, HIP1R, LIMD2, TPT1, YPEL3, PITPNM1, JOSD1, HDAC10,
ATF3, SIPA1, ZNF358, PLK3, MYLIP, ATXN2L, SSBP4, VPS51, AKNA, RNF166, PHF2, PLEKHM2, CD5, GIT1, ABCA7, EGR3, SYNGAP1, MAFK, ARL8A, ZBTB4, PNPLA2, MIB2, TRIM8, PKN1, PPP1R9B,
CXCR4, OTUD5, OGFR, SAP25, PNRC1, CCDC9, CTDSP1, ZAP70, TTC7A, ZNF395, DNAJB2, IQSEC1, WDR81, PTK2B, MINK1, ZNF787, PRR14, SH2B1, RARA, DGKQ, DEF6, IRF2BP1, RELB, CSK, IDUA,
MBD6, CTB-133G6.1, CAMTA2, MT-ND3, LMF2, USP36, DCAF15, IL4R, TAGAP, NR4A2, SCAF1, IRF2BP2, MAN2A2, MYO9B, FOS, CACNA1I, ARMC5, PPAN-P2RY11, KDM4B, TAF10, STK11, GTPBP6, DNAH1, MED25, PLCB2,
UBA7, MAU2, SRF, UBXN6, PTPN23, ZSWIM8, SIGIRR, SH3BP1, ATXN7, EIF1, SBNO2, TNFRSF25, TAF1C, BRD1, ACSS1, TSC22D3, CYBA, MAP3K10, TMEM63A, BCL9L, CIRBP, ZNF777, GNB2, BRF1, JAK3,
CUL9, MKNK2, CTBP1, ATXN7L3, SIN3B, SLC38A10, NCOR2, IER5, TBC1D10C, CTD-2207O23.3, CARD11, ACAP3, WHAMM, ANO9, TRAPPC14, D2HGDH, IRF3, MAP2K2, INO80E, RAPGEF1, TSC22D4, NBEAL2, PPDPF, ZNF580, RAB5C
